Organism: Homo sapiens
Source: miEAA, miRPathDB GO Biological process mature

microRNAs (4):
- hsa-miR-34a-5p
- hsa-miR-423-3p
- hsa-miR-452-5p
- hsa-miR-615-3p

microRNA set: cellular response to interleukin-4
